# GCUUGUA

Organism: Rattus norvegicus
Source: miEAA, miRBase Seed family mature

microRNAs (1):
- rno-miR-3580-5p
